microRNA set: 3'-phosphoadenosine 5'-phosphosulfate transmembrane transporter activity (GO:0046964)
Species: Homo sapiens
Database: miEAA, GO Annotations indirect mature

microRNAs (45):
- hsa-miR-6829-3p
- hsa-miR-24-3p
- hsa-miR-498-5p
- hsa-miR-3121-5p
- hsa-miR-9-5p
- hsa-miR-548az-5p
- hsa-miR-5697
- hsa-miR-16-5p
- hsa-miR-26b-5p
- hsa-miR-6836-3p
- hsa-miR-6778-3p
- hsa-miR-6817-3p
- hsa-miR-29b-2-5p
- hsa-miR-3921
- hsa-miR-4659a-3p
- hsa-miR-501-5p
- hsa-miR-302a-5p
- hsa-miR-4522
- hsa-miR-548n
- hsa-miR-561-3p
- hsa-miR-6875-3p
- hsa-miR-4714-5p
- hsa-miR-508-5p
- hsa-miR-483-5p
- hsa-miR-627-3p
- hsa-miR-15a-5p
- hsa-miR-550b-3p
- hsa-miR-4778-3p
- hsa-miR-659-3p
- hsa-miR-6809-3p
- hsa-miR-4753-3p
- hsa-miR-4659b-3p
- hsa-miR-4465
- hsa-miR-130b-5p
- hsa-miR-3908
- hsa-miR-1297
- hsa-miR-26a-5p
- hsa-miR-4653-5p
- hsa-miR-3145-5p
- hsa-miR-488-5p
- hsa-miR-548t-5p
- hsa-miR-7110-3p
- hsa-miR-103a-3p
- hsa-miR-500a-5p
- hsa-miR-6791-3p
